Organism: Homo sapiens
Source: Gene Ontology annotations
Aspect: cellular component
Evidence codes: NAS non-traceable author statement

Genes annotated directly (1):
- KLC2: part of, NAS PMID:20510358

GO term: kinesin I complex
A complex of two kinesin heavy chains and two kinesin light chains.
Identifier: GO:0016938
Parent terms: is a kinesin complex
